Organism: Homo sapiens
Source: ChEA3, GTEx co-expression library
Content: the 300 genes whose expression follows the factor's most closely across GTEx samples

Co-expressed genes (300):
AKIRIN2, ILRUN, LSM10, KCMF1, RAPGEF1, UBAP1, DPH3, RAD23A, GYG1, RYR1, SIX4, KPNA1, KLHL8, FXR2, FHL3, SSH2, KEAP1, KLHL41, POPDC3, STK40, JMJD6, PVRIG, LBX1, C22orf39, KPNA4,
POPDC1-AS1, CDK11B, MYF6, UCP3, MEMO1, USP38, UBE2D1, LINC01563, KCNJ11, BIN1, IRAK2, HDAC4, LONRF3, CACNB1, STAC3, ALDOA, SPTB, TRIM63, KLHL21, CAP2, SCHIP1, ASB8, OPTN, P2RX6, IL6R,
ASB2, TUSC2, CHRNB1, TTN, CNOT4, MAPK12, WDR11, SMTNL2, CAND2, RTN2, KLHL30, VPS72, OBSCN, CMYA5, FZD9, RAI1-AS1, DNASE1L1, EGLN1, AGO2, YBX3, MAFA, EIF4E2, JSRP1, HEXIM2, PDLIM3,
EPM2A, ECPAS, ACTR1A, SS18, DUSP13B, EPS15L1, IP6K3, MAZ, SNRNP27, CAB39, TRDN, DHRS7, RAB12, SNORA31B, UTP11, KPNA3, ATXN1, TRIM54, CIAO2B, PDE4D, EIF4E3, DNAJB6, PYGO1, EMC6, ABLIM2,
PCNT, B4GALT5, CKM, MYPOP, PSMD4, PHF20, SLC8A3, RNF123, GABRR2, PFKM, E2F6, RAPSN, BTBD1, PPP1R27, UBE2M, FAM89B, CACNG6, TNNC2, MON2, PROB1, SH3BGR, AMPD3, OSBPL11, PYGM, ADRM1,
PLCD4, UBAC1, EEF1A2, ABCB6, DCAF6, TBKBP1, GMPR, PRKCQ, SRRD, MYO18B, CLTCL1, MON1A, SH2B2, MYBPC1, PCMT1, EYA4, POPDC1, CA5BP1, ZYG11B, ZNF143, UBE2G1, USP13, PHKA1, JPH1, SRXN1,
RPL11, KLHL40, C19orf47, HJV, ZRANB1, HSPB8, KIAA0232, E2F3, BCL7B, ZNF662, PANK4, BAG3, CHMP1B, HGSNAT, NPLOC4, GSK3A, MYOZ1, FBXO10, ANKRD27, TMEM233, TMEM11, MYPN, BLTP3B, CLCN4, ALPK3,
MRPL14, GLRX, TMOD4, MYF5, LINC01996, NEDD4, ENO3, TMEM81, LRRC2, TMEM38A, EMC3, CASTOR3P, UBE2QL1, TRIM72, ERCC5, CIPC, MRLN, ADCY9, PLAA, LSMEM1, CLIP1, UBFD1, SCN1B, BEST3, EHBP1L1,
DENND1A, ASB12, ZFAND3, HIF1AN, GOLGB1, TOB1-AS1, COPS5, ALKBH5, ABCF2, MTRF1L, NEB, TM6SF1, RGS9BP, FXR1, RPL34, PSMD7, ZNF106, PPM1A, ZBTB43, TFEB, PGPEP1L, PSMD12, PHTF2, RPL35A, UBE2B,
RAB5IF, RASA4B, PSMC1, MYBPC2, CHRND, UBR3, LRRC66, DUSP26, ASB5, TADA2B, FEM1A, VPS4A, METTL22, PPID, BRF2, PAX7, PSME4, TFIP11, NAA30, LINGO4, PSMD11, CHRNA10, ST3GAL3, CFAP61, FBXL18,
RNF157, NRAP, TNNI2, PAN3, RAF1, FASTKD5, SGCA, SETD3, SIRAL1, PRRT3-AS1, IPO7, DUSP3, STK25, AMOTL1, TMEM140, CACNG1, HEATR5B, ZNF672, ANKRD23, SPRYD7, ZNF592, TEAD4, PPIP5K2, PPM1B, IPO13,
STRN3, KCNA7, ATG9A, ZNF865, LINC01372, LMOD3, CCDC127, ANO5, LINC02035, PHKG1, ASB16, UBE2W, TRIM4, TNNT3, RRAGD, SVIL, WHAMM, AMN1, POLR2J, KLHL38, PADI2, RUSF1, ABHD14B, RBM3, ITIH6

Transcription factor: MAFG (MAF bZIP transcription factor G)
